Organism: Drosophila melanogaster
Source: Gene Ontology annotations
Aspect: biological process
Evidence codes: IMP mutant phenotype; TAS traceable author statement

Genes annotated directly (10):
- btsz (bitesize): involved in, IMP PMID:16421189
- RhoGEF2 (Rho guanine nucleotide exchange factor 2): involved in, IMP PMID:16123312
- smash (smallish): involved in, IMP PMID:29358210
- Inx2 (Innexin 2): involved in, IMP PMID:15047872
- nullo (nullo): involved in, IMP PMID:16123312
- Lac (Lachesin): involved in, IMP PMID:16421189
- fog (folded gastrulation): involved in, IMP PMID:16123312
- Rok (Rho kinase): involved in, IMP PMID:16123312
- scrib (scribble): involved in, TAS PMID:10884224
- kuk (kugelkern): involved in, IMP PMID:16421189

Further genes annotated to more specific terms (113):
dib, slpr, aPKC, Mbs, Hakai, jumu, puc, Traf6, step, yrt, shn, Rab11, Rab30, Nmt, ena, lncRNA:acal, Jra, Mcr, sdt, pcm, scb, Cdc42, raw, l(2)gl, arm,
Vav, crb, srp, Col4a1, dpp, mmy, rho, Npc1b, ed, Egfr, Cka, Traf4, N, kkv, hep, Myo10A, chic, put, Dab, Rac2, Pkn, shot, Rap1, Sec61alpha, tkv,
gbb, Mmp2, Btk, jar, prg, Ggamma1, shd, pyd, Ack-like, FER, mys, emc, spi, Nrx-IV, knk, Ras85D, Pak, Rab5, PDZ-GEF, Pvr, tup, POSH, Src42A, tin, Mmp1,
msn, robo1, cv-c, Patj, Ack, dlg1, cora, Pvf1, zip, Dok, alph, lwr, Shark, par-6, alpha-Cat, Sac1, Tak1, cbt, sad, Inx3, kay, stck, Mtl, bsk, aop,
Lkb1, mbc, peb, Rho1, dsh, Abl, spo, rib, wg, cno, sinu, Rac1, scaf

GO term: morphogenesis of embryonic epithelium
The process in which the anatomical structures of embryonic epithelia are generated and organized.
Identifier: GO:0016331
Parent terms: is a morphogenesis of an epithelium; is a embryonic morphogenesis
Child terms with annotated genes: embryonic epithelial tube formation (6); anterior midgut invagination (1); dorsal closure (105); establishment or maintenance of polarity of embryonic epithelium (6); embryonic anterior midgut (ectodermal) morphogenesis (4)
